Organism: Mus musculus
Source: Mouse Genome Informatics, Mammalian Phenotype annotations of single-gene genotypes

Genes whose perturbation gives this phenotype (9):
- Olfm4 (olfactomedin 4): Olfm4<tm2.1(EGFP/cre/ERT2)Cle>/Olfm4<+> PMID:30449703
- Mex3a (mex3 RNA binding family member A): Mex3a<tm1.1(KOMP)Vlcg>/Mex3a<tm1.1(KOMP)Vlcg> PMID:32052574
- Fam3d (FAM3 metabolism regulating signaling molecule D): Fam3d<em1Wko>/Fam3d<em1Wko> PMID:33219235
- Arhgap17 (Rho GTPase activating protein 17): Arhgap17<Gt(RRN062)Byg>/Arhgap17<Gt(RRN062)Byg> PMID:27229483
- Gpa33 (glycoprotein A33 transmembrane): Gpa33<tm1Jkhh>/Gpa33<tm1Jkhh> PMID:26035389; Gpa33<tm1Jkhh>/Gpa33<tm1Jkhh> PMID:19856415
- Lgr5 (leucine rich repeat containing G protein coupled receptor 5): Lgr5<tm1(cre/ERT2)Cle>/Lgr5<+> PMID:30449703
- Habp4 (hyaluronic acid binding protein 4): Habp4<em1Jkob>/Habp4<em1Jkob> PMID:33245729
- Btbd8 (BTB domain containing 8): Btbd8<em1Lych>/Btbd8<em1Lych> PMID:38558797
- Inava (innate immunity activator): Inava<tm1.1Itl>/Inava<tm1.1Itl> PMID:29420262

Further genes annotated to more specific terms (69):
Aida, Tigar, Terc, Esr2, Myc, Fads1, Man2c1, Dnajc27, Slc12a2, Epcam, Apc, Naipc, Scnn1g, Cldn15, Cdh1, Tmpo, Dcc, Sav1, Itgb4, Prap1, Rasa1, Gatm, Ctnnb1, Muc13, Nedd4l,
Mad2l2, Tgfb2, Glp2r, Tvp23b, Vsig4, Tgfb3, Nrip1, Atp5if1, Ap1m2, Clock, Lncucc1, Slc24a3, Mir139, Fpr2, Tmem258, Ticam1, Map3k8, Adam17, Nlrp6, Myd88, Tlr4, Tert, B3gnt6, Slc6a4, Thra,
Cdhr5, Vipr1, Prkdc, Trp53, Ptgs1, Cyba, Misp, Tcf7l2, Cftr, Rnf186, Lepr, Hprt1, Ndst4, Pls1, Guca2a, Muc2, Sting1, Stx2, Tnfaip8

Phenotype: abnormal intestinal epithelium physiology
any functional anomaly of the cellular avascular layer of the digestive tube passing from the stomach to the anus
Identifier: MP:0014201
Parent terms: is a abnormal intestine physiology
Child terms with annotated genes: abnormal enterocyte physiology (56); abnormal small intestinal crypt cell physiology (11); abnormal intestinal goblet cell physiology (5); abnormal intestinal epithelial transmembrane transport (3)
